GATA2 ENDOTHELIALCELLOFUMBILICALVEIN HG19
Homo sapiens, ChEA3, ENCODE ChIP-seq library

Content: genes bound by the factor in one ENCODE ChIP-seq experiment

Putative targets (1816):
AADAC AAGAB AAK1 AASDH AASS ABCA12 ABCA4 ABCB6 ABCC2 ABCC4 ABCC5 ABCG2 ABHD6 ABL1 ABLIM1 ABT1 ACAD10 ACAD11 ACAD9 ACP6 ACTA2 ACTR1B ACVR1 ACVR1B ACVR2A
ACVRL1 ADAM9 ADAMTS3 ADAMTS4 ADAMTS6 ADAMTSL1 ADAR ADAT1 ADAT2 ADCK1 ADGRG6 ADGRL4 ADK ADM AEBP2 AFG2A AGAP3 AGBL5 AGO2 AGPAT4 AGTPBP1 AHCY AHI1 AHI1-DT AHNAK2
AHSA1 AIG1 AKAP1 AKAP4 AKAP5 AKIRIN2 AKT3 ALAS1 ALCAM ALDH4A1 ALDOA ALG10 ALG10B ALKBH8 ALOX5AP ALOXE3 ALX1 AMFR AMIGO2 AMOTL1 AMPH ANAPC13 ANG ANGPT1 ANGPT2
ANKIB1 ANKRD1 ANKRD65 ANP32E ANPEP ANTXR2 ANXA2 ANXA3 AP1M1 AP2A2 AP2S1 AP3M1 AP3S1 APBB2 APEX1 APOB APOC3 APOLD1 APPL1 AQP1 ARAP3 ARCN1 ARF4 ARFGEF2 ARFGEF3
ARHGAP11A ARHGAP11B ARHGAP12 ARHGAP18 ARHGAP20 ARHGAP29 ARHGDIB ARHGEF11 ARHGEF15 ARHGEF28 ARID3B ARID4B ARID5B ARL11 ARL14 ARL15 ARL5A ARL6IP1 ARL6IP5 ARMC9 ARMCX4 ARMCX5 ARMCX5-GPRASP2 ARPC2 ARPC5
ARSJ ARSL ART4 ARV1 ASAP1 ASB1 ASB3 ASPM ATF6 ATG12 ATG4C ATM ATP13A1 ATP1B1 ATP5F1C ATP5IF1 ATP6V0A1 ATP6V0E1 ATP6V1F ATP6V1G2 ATPSCKMT ATXN1 B2M B3GNT2 B3GNT8
B4GALNT3 B4GALT1 B4GALT5 B4GALT7 BAG3 BAHCC1 BASP1 BASP1-AS1 BATF BATF3 BAZ1A BBS9 BCAP29 BCDIN3D BCL10 BCL2L1 BCL2L13 BCL3 BHLHE40 BHLHE41 BIRC2 BLCAP BMPR2 BMS1 BNC1
BNC2 BNIP2 BOD1 BOP1 BRAP BRD3 BRK1 BRWD1 BSG BTBD10 BTBD19 BTBD7 BTG1 BTG2 BTLA BTRC BZW1 C1QTNF6 C2CD4B C3AR1 CA14 CA6 CACYBP CALCRL CALD1
CALHM4 CALHM5 CALM2 CAMK2D CAMSAP2 CAP1 CAPN1 CAPRIN2 CARD17P CASP1 CASP10 CASP3 CASP4 CASP6 CASP7 CAST CAT CAV1 CAVIN2 CBFA2T3 CBLL1 CCDC107 CCDC112 CCDC149 CCDC18
CCDC50 CCDC62 CCDC70 CCDC82 CCDC85B CCL14 CCL2 CCL5 CCN1 CCN2 CCNB1IP1 CCNH CCNL1 CCR4 CCRL2 CCT5 CD109 CD274 CD2AP CD63 CD8A CD9 CD93 CD99L2 CD99P1
CDC42EP2 CDH5 CDIPT CDK17 CDK4 CDKL1 CDKN2A CDKN2B CDKN2B-AS1 CEACAM18 CEBPE CEMIP2 CENPL CENPS CENPS-CORT CEP120 CEP135 CEP63 CEP85L CEP95 CEP97 CERS6 CFAP97 CFLAR CFLAR-AS1
CHD1L CHD9 CHIC2 CHML CHRNA1 CHRNA5 CHRNB3 CHST11 CHTF8 CIB1 CIDEB CILK1 CITED2 CKS1B CKS2 CLASRP CLCN4 CLDN16 CLDN5 CLDND1 CLEC14A CLEC9A CLIP1 CLOCK CLPB
CLU CMPK2 CMTM1 CMTR2 CNN3 CNOT7 CNST CNTLN COG1 COG5 COG6 COL12A1 COL14A1 COLEC12 COMMD1 COPE COPS6 COQ5 COQ8B COX11 COX16 COX7C CPA4 CPEB3 CPOX
CPT2 CREB1 CREB3 CREBL2 CREG1 CRIM1 CRIP1 CRKL CRLS1 CRNDE CRY1 CRYL1 CRYZ CRYZL1 CSF2 CSF3 CSN3 CSRP1 CTDSP1 CTNNAL1 CTPS2 CTSC CTTNBP2NL CXADR CXCL11
CXCL2 CXCL8 CYB561 CYB5D1 CYB5R1 CYB5R4 CYP27B1 CYP4V2 DAB2 DACT3 DAGLB DAP DAPK2 DARS2 DAW1 DBI DBR1 DCAF15 DCAF16 DCAF7 DCP1A DCP2 DCTN1 DCTN6 DCUN1D3
DDR2 DDX17 DDX20 DDX39A DDX41 DDX49 DDX5 DDX52 DDX59 DDX60L DENND1A DENR DERA DGAT1 DHCR24 DHCR7 DHRS7 DHRS7B DHX30 DHX34 DIAPH1 DIPK1B DIS3L DKK1 DLGAP1-AS1
DMRTA2 DMTF1 DNAAF4-CCPG1 DNAH8 DNAJB4 DNAJC1 DNAJC13 DNM1L DNMBP DNMBP-AS1 DOCK9 DOLK DPCD DPF3 DPH5 DPP9 DPY19L1 DPYSL2 DPYSL3 DR1 DRAM1 DRC8 DRP2 DTD1 DTL
DTNA DUS4L DUSP1 DUSP14 DUSP23 DUSP3 DUSP4 DUSP6 DYNC2H1 DYNLRB1 DYNLT4 DYNLT5 DYSF EAF1 EBLN3P EBP EBPL ECSIT EDN1 EDN2 EFCAB10 EFCAB14 EFEMP1 EFNA1 EFNA3
EFNA4 EGFL7 EIF2AK3 EIF2S2 EIF3F EIF4E ELK3 ELMOD2 ELOVL3 ELOVL4 ELOVL5 EMCN EN1 ENC1 ENY2 EPAS1 EPB41L2 EPB41L4A EPB41L4A-DT EPC1 EPHA4 EPHA5 EPHB4 EPHB6 EPM2A
EPOR EPS15 EPS8 EPS8L3 ERAP2 ERCC1 ERCC6L2-AS1 ERF ERLEC1 ERN1 ERVFRD-1 ESAM ESM1 ESPN ESPNP ETFDH ETNPPL ETS2 ETV6 EVI5L EWSAT1 EXOG EXOSC2 EXTL2 F11R
F2RL3 FABP4 FABP6 FAM110A FAM120A FAM120AOS FAM124B FAM131A FAM149A FAM151B FAM184A FAM20B FAM32A FAM3C FAM43A FANCI FANCM FAS FBLIM1 FBXO11 FBXO38 FBXO4 FBXO43 FBXW11 FBXW7
FCHSD2 FDFT1 FER FERMT3 FEZ2 FGFR1OP2 FHIT FJX1 FKBP1A FKBP1A-SDCBP2 FKBP3 FLI1 FLNC FLRT2 FMNL3 FNDC4 FOS FOSL2 FRMD5 FRMD6-AS1 FRYL FSCN1 FTCDNL1 FTH1 FTX
FURIN FXR2 FZD2 FZR1 G3BP2 G6PC3 GAB2 GABPB1 GABPB1-IT1 GADD45A GADD45B GALNT12 GAREM1 GARRE1 GARS1 GASK1B GATA6 GBP1 GBP2 GBP3 GCKR GCNT1 GCNT2 GDF15 GDF3
GEMIN8 GGA2 GGACT GGPS1 GGT5 GIN1 GIT2 GJA3 GLB1 GLCE GLIS3-AS1 GLRX2 GLS GLUL GMFB GMFG GMPPA GMPR GNAI3 GNAQ GNB1L GNG11 GNG12 GOSR1 GOT2
GP6 GPD2 GPN2 GPR150 GPR39 GPR4 GPR83 GPR85 GPRC5A GPSM2 GPT2 GRB14 GRK6 GRPEL2 GRWD1 GSDMC GSTA4 GSTO1 GTF2IRD1 GTSF1L GUCY1B2 H2AC15 H2AC17 H2AC8 H2BC15
H2BC17 H2BC8 H3-3B H4C2 H4C3 H4C4 H4C5 H4C8 HABP2 HAO1 HAUS6 HBP1 HDAC7 HEBP1 HERC1 HES1 HES2 HES7 HEXIM1 HHEX HHIP HIC1 HILPDA HINT1 HJURP
HMCN1 HMG20B HMGA1 HMGA2 HMGB2 HMGN4 HNRNPH1 HNRNPL HOXA2 HOXA7 HOXB6 HOXD8 HPD HPN HPRT1 HSD17B11 HSD17B4 HSD3B1 HSF1 HSF2BP HSP90AA1 HSPA8 HSPH1 HTR2B HTR5A
HTR7 HTR7P1 HUS1 HYAL2 HYCC1 HYMAI ICAM1 ICAM2 ID3 IDS IER5 IFFO1 IFFO2 IFI16 IFIT3 IFT122 IFT27 IGBP1 IGF2BP3 IGFBP1 IGFBP3 IGFBP6 IGFL4 IKBKG IL13
IL17RE IL18 IL1A IL1RAP IL33R IL4R IL6 IL6ST IL7R ILF2 IMP3 ING2 INHBA INKA2 INO80 INO80C INPP1 INSIG1 INSL6 INTS13 INTS7 IPCEF1 IQCH IRF2BP2 ISCA2
ISG20 ISL1 ITFG1 ITGA2 ITGA8 ITGAV ITGB1BP2 ITPKC ITPR1 ITPR2 ITPRID2 ITSN1 ITSN2 IVNS1ABP JAG1 JARID2 JCAD JKAMP JPX JRKL JUN KAT2B KBTBD2 KCNJ12 KCNJ15
KCNJ2 KCNJ2-AS1 KCTD15 KCTD3 KDM1A KDM2A KDM2B KDM3B KIAA0825 KIF14 KIF16B KIFC3 KIN KITLG KLC2 KLF10 KLHL20 KLHL21 KLHL24 KLHL28 KLHL3 KLHL4 KLHL6 KLRC2 KLRC3
KLRG1 KMT5C KNL1 KPNA4 KPNB1 KRIT1 KRT10-AS1 KRT18 KRT7 KRT79 KRT80 KRTAP4-9 KTN1 KTN1-AS1 LAMA4 LAMB2 LAPTM4A LASP1 LATS1 LBR LCMT2 LCNL1 LDHAL6A LEKR1 LEMD2
LEPR LEPROT LETM2 LFNG LHFPL7 LIG3 LIMK2 LINC00161 LINC00184 LINC00189 LINC00265 LINC00273 LINC00313 LINC00324 LINC00339 LINC00460 LINC01121 LINC01530 LIPG LMAN1 LMBR1 LMBR1L LMCD1 LMO7 LMOD3
LMTK2 LNPEP LNPK LOXL2 LPXN LRBA LRIG2 LRRC32 LRRC70 LRRFIP2 LRRK2 LRTOMT LSM11 LTA4H LTB4R LUC7L2 LY75 LY75-CD302 LYL1 LYPD1 LYRM1 LYSMD3 LYVE1 M6PR MAD1L1
MAD2L2 MAGI1 MAK16 MALAT1 MAML3 MAN2A1 MANSC4 MAOA MAP2K6 MAP3K20 MAP3K3 MAP3K4 MAP4K4 MAP4K5 MAPDA MAPK13 MAPK14 MAPKAPK5 MAPRE2 MARCHF4 MARCHF5 MARCHF7 MBD4 MBNL1 MBNL1-AS1
MBOAT7 MCAM MCUR1 MDH1 MDM4 ME2 MECOM MED13L MELTF MET METAP2 METTL13 METTL6 MFNG MGLL MGP MGST2 MGST3 MID1IP1 MIR100HG MIR1205 MIR1207 MIR1288 MIR1293 MIR1322
MIR143 MIR145 MIR1538 MIR154 MIR155 MIR196B MIR22HG MIR30A MIR3138 MIR3153 MIR3157 MIR3165 MIR3189 MIR3198-2 MIR3200 MIR324 MIR335 MIR3622A MIR3622B MIR3648-1 MIR3654 MIR3658 MIR377 MIR3909 MIR3978
MIR4308 MIR4435-1 MIR4435-2 MIR4439 MIR4453 MIR4453HG MIR4519 MIR4521 MIR4529 MIR4633 MIR4645 MIR4672 MIR4698 MIR496 MIR541 MIR548AD MIR550A1 MIR550B1 MIR583 MIR614 MIR620 MIR623 MIR630 MIR639 MIR648
MIR663A MIR676 MIR759 MIR760 MIR935 MIR936 MIRLET7A1 MIRLET7A2 MIRLET7F1 MIRLET7I MITD1 MLF1 MLKL MMP1 MMP10 MMP24 MMRN2 MPG MPP4 MRGPRX2 MRI1 MRPL1 MRPL30 MRPL46 MRPL47
MRPL52 MRPL57 MRPS11 MSMO1 MSMP MSTO2P MT2A MTMR2 MTMR4 MTR MTRF1L MYC MYCT1 MYH10 MYH16 MYL12A MYL12B MYL6 MYNN MYO10 MYO1C MYO1E MYOM3 MYORG MYPOP
N4BP2 NAA25 NAA30 NAA38 NAALAD2 NAF1 NAGA NAP1L1 NAPEPLD NARF NAV3 NBN NCAPG NCAPH NCEH1 NCOA7 NCR1 NDFIP1 NDFIP2 NDRG1 NDUFB4 NDUFB5 NDUFC2 NDUFC2-KCTD14 NDUFS2
NDUFS7 NEAT1 NECTIN2 NEDD4 NEK1 NEK10 NEMF NF2 NFAT5 NFATC1 NFIB NFKBIB NFKBIL1 NFKBIZ NIBAN2 NIF3L1 NIPBL NLGN1 NME1 NME1-NME2 NMT2 NNMT NOCT NOL11 NOL4
NOLC1 NOP58 NOS1AP NPAS2 NPAT NPBWR1 NPC2 NPR2 NR1H2 NR2F1 NR2F1-AS1 NR2F2 NRG3 NRP1 NRROS NSG1 NSUN6 NT5E NTNG2 NUCB2 NUDCD1 NUDT3 NUDT6 NUDT7 NUDT9
NUF2 NUMA1 NUMB NUP153 NUP188 NXPE3 OGFRL1 OGT OIP5-AS1 OLMALINC OR51B4 OR7G3 OR9Q1 ORAI3 ORMDL3 OSBPL10 OSGEP OSMR OSTC OTUD4 PA2G4P4 PABIR3 PABPC1 PABPC4 PABPC4L
PADI3 PAFAH2 PALM3 PALMD PALS1 PAM PAPPA PARD3 PARP14 PARP2 PARP4 PATE2 PAWR PBLD PBX1 PCDH10 PCDH17 PCDH7 PCF11 PCK2 PCYOX1 PCYT2 PDCD1LG2 PDCL3 PDGFD
PDK1 PDZD7 PEAR1 PECAM1 PELI1 PEX2 PEX26 PEX3 PEX7 PFDN1 PGAM1 PGM2 PGS1 PHACTR1 PHF10 PHF6 PHKB PHLDA1 PHOSPHO2 PI16 PICALM PICSAR PIK3CA PIK3CG PIK3IP1
PIKFYVE PIM1 PISD PIWIL2 PJA2 PKD1L1 PKD2 PKIA PKIG PKM PKN1 PLA1A PLAAT4 PLAUR PLCG1 PLCL1 PLD1 PLEKHA4 PLEKHA6 PLEKHB2 PLEKHG2 PLIN5 PLK2 PLK3 PLPP6
PLS3 PLSCR4 PLVAP PLXDC1 PLXNB3 PMCH PNMA2 PNP PNRC2 PODNL1 POGK POLA2 POLD4 POLDIP3 POLG POLG2 POLL POLR1C POLR1G POLR3B POLR3E POMP POSTN PPA1 PPARD
PPFIBP1 PPIC PPIL3 PPP1R12A PPP1R12C PPP1R13L PPP1R15A PPP1R16B PPP1R3B PPP1R3C PPP2R2A PPP2R5E PPP3R1 PRCC PRDM10 PRDM10-DT PRDM11 PREX2 PRICKLE1 PRIMPOL PRKAA2 PRKAB1 PRKAB2 PRKCD PRKCH
PRMT5 PRNP PROCR PRPF38B PRR7 PRRC1 PRSS30P PSAP PSMA4 PSMB3 PSMC4 PSMC6 PSMD12 PSMD3 PSMD9 PSMG2 PSPC1 PSTK PTGER4 PTGR2 PTGS2 PTMS PTPN1 PTPN12 PTPRB
PTPRG PTPRQ PTTG1 PTX3 PYY QPCT QPCTL RAB11A RAB11FIP3 RAB11FIP5 RAB20 RAB33A RAB38 RAC2 RAD18 RAD23A RAD51C RAI14 RAI2 RALB RAMP2 RANBP2 RANBP6 RANBP9 RANGAP1
RAP1B RAPH1 RARB RASA2 RASA3 RASAL2 RASIP1 RASSF3 RASSF8 RBBP4 RBM15 RBM27 RBM39 RBM45 RBM8A RBMS1 RBMS3 RBPMS RCHY1 RCN1 RDH11 REPS1 REXO2 RFESD RGL1
RGPD5 RGPD8 RGS2 RGS4 RGS5 RHBDD2 RHCG RHOD RHOJ RIGI RILP RIN2 RMRP RNASE4 RNASE6 RNF111 RNF121 RNF144B RNF145 RNF149 RNF168 RNF182 RNF187 RNF7 RNPEP
RNU11 RNU12 RNU4ATAC RNU6ATAC ROBO4 ROCK1P1 ROCK2 RPL10A RPL18 RPL23 RPN2 RPPH1 RPS27 RPS27A RPS29 RPS4X RPS6 RPSAP52 RPTOR RPUSD3 RRBP1 RSPO2 RTKN2 RTN4 RTTN
RUNX1 RUNX1T1 RXFP4 S100A10 S100A11 S100A2 S1PR1 SACM1L SAE1 SAMD5 SAMSN1 SAP30 SARM1 SASH1 SC5D SCAF11 SCAMP5 SCARNA16 SCARNA27 SCFD1 SCFD2 SCMH1 SCML1 SCOC SCPEP1
SDCBP SDCBP2 SDF2L1 SEC14L1 SEC24D SEC31B SEMA3A SEMA3C SEMA4D SEMA6B SERPINE1 SERTAD3 SERTAD4 SFXN3 SFXN4 SGMS2 SGPL1 SH2B3 SH3BP4 SH3BP5 SH3TC2 SHBG SHC1 SHC3 SHF
SHPRH SIN3B SIRPB2 SIRT2 SIX1 SKA3 SLC12A4 SLC16A1 SLC19A2 SLC1A3 SLC1A5 SLC22A24 SLC25A23 SLC25A26 SLC25A45 SLC26A2 SLC26A6 SLC26A8 SLC27A3 SLC2A13 SLC30A7 SLC35D1 SLC35E4 SLC35G2 SLC36A1
SLC38A2 SLC38A6 SLC44A1 SLC45A4 SLC60A2 SLC75A1 SLC8A1 SLC9A1 SLCO2A1 SLF1 SLFN11 SLFN14 SLFN5 SMAD5 SMAD5-AS1 SMAD7 SMAGP SMARCA5 SMARCAD1 SMCHD1 SMG7 SMG7-AS1 SMNDC1 SNAI2 SNAP23
SNCG SND1 SNHG20 SNHG5 SNHG8 SNORA21 SNORA24 SNORA50C SNORA60 SNORD104 SNORD113-1 SNORD114-1 SNORD114-31 SNORD124 SNORD1A SNORD1B SNORD50A SNORD50B SNORD93 SNPH SNRK SNRNP70 SNRPD2 SNW1 SNX18
SNX29 SNX3 SOX12 SOX5 SP5 SPAG4 SPAG6 SPARC SPATS2 SPCS3 SPDYC SPHK2 SPRED1 SPRR2A SPRR2E SPRY1 SPRY2 SPRY4 SPTLC2 SRD5A3 SRGN SRI SRP14 SRP54 SRP72
SRPK1 SRSF1 SRSF5 SSPOP SSR1 ST3GAL5 ST6GAL1 ST6GALNAC4 ST7-OT3 ST8SIA1 STAB1 STAMBPL1 STC1 STING1 STK17B STK39 STK40 STN1 STOM STX11 STX1A STX3 STX6 STXBP3 STXBP4
STYK1 SUB1 SULT1B1 SULT2B1 SUMF2 SYDE2 SYF2 SYNPO SYNRG SYTL2 TANC1 TANK TARS1 TAS2R5 TBC1D12 TBC1D15 TBC1D22B TBC1D8 TBL1X TBL1XR1 TBX3 TCEAL1 TCEANC TCF7L2 TCN1
TDRKH TEAD4 TECR TEFM TEK TES TEX14 TFB2M TFE3 TFEC TFPI TGFB1I1 TGFB2 TGFBR2 TGM2 THAP1 THAP3 THAP6 THBS1 THOC1 THRAP3 TIA1 TIMM10 TIMM22 TINAGL1
TIPE1 TIPE2 TIPE3 TJP1 TJP2 TLL1 TLN1 TLR4 TLR6 TM2D1 TM2D2 TM4SF1 TM4SF18 TM6SF1 TM9SF3 TMCC3 TMCO2 TMED5 TMEM106B TMEM123 TMEM131L TMEM144 TMEM154 TMEM156 TMEM161A
TMEM205 TMEM212 TMEM217 TMEM242 TMEM33 TMEM51 TMEM64 TMEM87B TMEM88 TMPPE TMSB4X TMX4 TNFAIP3 TNFAIP8 TNFRSF10D TNFRSF1A TNFSF15 TNFSF18 TNIK TNKS2 TNPO1 TNPO2 TNRC18 TOB2 TOGARAM1
TOM1 TOMM34 TOP3B TP53BP1 TPM4 TRAF3IP2 TRAM2 TRAPPC2B TRIB1 TRIB2 TRIM22 TRIM25 TRIM34 TRIM37 TRIM5 TRIM56 TRIP6 TRIT1 TRMT5 TRPC4 TRPS1 TSEN34 TSFM TSHZ1 TSLIG1
TSLIG3C TSPAN18 TSPAN5 TSPAN8 TSPYL4 TTC13 TTC19 TTC9B TTI2 TUBAL3 TUBE1 TUBG2 TUT1 TXN TXNIP TYK2 TYW3 UACA UBA3 UBALD2 UBASH3B UBE2D1 UBE2H UBE2R2 UBR1
UBXN10 UFL1 UGCG UIMC1 UNC13D UNC79 UPP1 UPRT USF1 USP12 USP18 USP22 USP25 USP3 USP40 USP9X UTP3 UTP4 UVRAG VAMP4 VAMP5 VAPA VAT1 VCF1 VEGFC
VIM VIT VMO1 VPS13C VPS37A VPS54 VTI1A VTN VTRNA1-1 VTRNA2-1 VWA5A VWF WASHC4 WBP2 WBP4 WDFY1 WDPCP WDR1 WDR11 WDR13 WDR20 WDR33 WDR35 WDR44 WDR74
WDR75 WDR81 WEE1 WFDC11 WWP1 WWTR1-AS1 XG XGY2 XIAP XPA XTBD1 YAP1 YARS2 YBX1 YBX3 YEATS2 YES1 YIF1B YIPF3 YLPM1 YOD1 YPEL2 ZBED5 ZBTB10 ZBTB18
ZBTB20 ZBTB41 ZC2HC1A ZC3H12C ZC3H13 ZC3H14 ZC3H15 ZC3H8 ZCCHC14 ZCCHC2 ZDHHC6 ZEB1 ZEB1-AS1 ZFP37 ZFP91 ZFP91-CNTF ZFPM1 ZHX3 ZMAT1 ZMYND8 ZNF112 ZNF136 ZNF141 ZNF18 ZNF235
ZNF271P ZNF276 ZNF292 ZNF322 ZNF366 ZNF419 ZNF44 ZNF444 ZNF460 ZNF48 ZNF516 ZNF521 ZNF526 ZNF547 ZNF566 ZNF608 ZNF613 ZNF615 ZNF616 ZNF620 ZNF669 ZNF670 ZNF670-ZNF695 ZNF702P ZNF737
ZNF765 ZNF787 ZNF792 ZNF8 ZNF81 ZNF823 ZNF83 ZNF850 ZNF860 ZNF880 ZNF92 ZSCAN2 ZSCAN30 ZSWIM4 ZSWIM5 ZSWIM7
